FOXM1 (forkhead box M1) (part 3 of 4)
Homo sapiens, TFLink, small- and large-scale evidence

Targets, continued:
ZNF543, TLR3, MYB, TADA2B, IGLV6-57, SPATA1, KLF14, FBXL22, ZNF841, CDC42SE2, WDR5B, EFNA1, TMEM182, PPIH, PLD6, AP1M1, UCHL3, TPM2, COG1, ZMAT1, C19orf47, RPUSD1, AMDHD2, ATPAF2, KLHL14,
SCML1, NEK9, CORO2A, ADAMTS15, MOSPD2, NLRP6, PKIA, GTF2A1, AGPAT4, C3orf36, ABCD4, ITGB7, POLR3F, CDH23, PRSS46P, ZFAND4, ANGPT1, PTTG1IP, SLC35H1, ATF6, ZNF549, SRR, THSD8, ZNF254, ZMYND19,
PLAT, DNAH3, TMCO1, SULT4A1, MPG, ZNF266, AQP5, FASTKD5, LSM6, PSMD14, PPP2R3A, GRSF1, FGF7, BCL10, CYP3A43, TRAPPC6B, OSER1, TMSB4X, FAM133B, CNST, CALR3, KIDINS220, SFI1, JRK, GLYR1,
ZNF614, IMPG1, RBPJ, GOLGA7, EXOC3, PPP2R3C, RO60, RFX7, SLC47A1, POLR1A, ZNHIT6, ID1, ABRACL, CHLSN, NXNL2, CRY1, PRR13, ZNF44, TREX1, DMTF1, GRIP1, CCDC137, ADRA1A, POLA2, UCHL1,
SLC7A6, SLC31A1, EIF4EBP1, PRSS56, LRP6, AP3B2, CASKIN2, RPS23, LDB1, RADIL, RTP3, SPINT2, NBDY, FAM222A, CYRIB, CCDC159, CFDP1, LARP6, HDGF, MXD3, ABT1, SPG11, ZNF430, SRSF11, P3H1,
FAAP100, PTAFR, TMEM40, DTX3, DNPH1, MEOX1, DNAAF9, LONRF1, NHLH2, TRIT1, SENP8, SLC12A5, FAT2, GLOD5, ITFG2, GNAO1, MFAP3L, ALKBH3, TUBG2, UBXN2B, CCR3, ANKRD28, ZYG11A, SYT8, SERAC1,
GABARAPL1, GRIA4, IQCK, USP44, IFT27, PSMC4, PPP4R3B, AMOTL1, PLXDC1, SDAD1, SEC23B, NDUFAF2, FAM110C, KCNRG, PDSS1, PPP2R5D, LRMDA, GBF1, DCAKD, SUMO2, WIZ, E2F5, ALDH3A1, HNRNPUL2, LSS,
FAM13A, CUTC, TDH, GOLT1A, TPK1, BTG3, TK1, POMT2, PRDM1, TRIM6-TRIM34, BATF, UTP25, CMTM7, N4BP2L1, HIPK3, CYB561, RAB30, ZNF407, ZNF510, FOXC2, COL23A1, CUEDC1, TLE5, ARC, NDUFA10,
C1QL1, SOX12, RHOH, NPAS1, CCNL1, PPP4C, SMAD7, MRAS, B3GALT5, GAP43, NAMPT, PSMD3, METAP1, SKP2, TRAF3IP2, RCC1L, KDELR3, RTN1, PSKH1, BMERB1, GCSH, FHIT, CELF3, S100A14, DLG2,
SPATS1, LRRC8D, ARHGAP17, C15orf61, LMBRD2, VEGFA, TRAM2, NARS2, NREP, HGD, CASTOR2, YIPF2, DPP7, EIF3G, WTIP, ZNF830, ZCWPW1, MORF4L2, IKZF4, HOPX, MYO1A, HSD17B12, COMMD3, MIB2, OLFM2,
ABI1, TMEM256-PLSCR3, COX20, CEBPE, SLC39A3, CORO7-PAM16, COX17, AGAP2, ADD1, WNT10A, ZHX2, NIPAL1, DSC3, MYO15B, LIPG, CDKN2AIP, MTERF3, GTF2H2C, FSCN1, YTHDF3, CFAP418, CHST14, CERS6, DNAAF19, RPP21,
IL12A, SLC16A4, RDH10, PTPDC1, RMI1, CBX4, OSCP1, PYGL, TMPRSS4, ELP5, SLC7A5, CTNNA3, LXN, DUSP4, NPFFR2, LRRC59, RIC1, PRDX6, TSPOAP1, SIRT4, NEDD4, RAB12, OBI1, CLN3, BPI,
TMEM242, ZHX1, DPP8, ARLN, RPL15, MMP3, ACAD8, SNX15, ZNF709, USF2, MPC2, CCNP, DDX53, ANKRD18A, ALPP, CRTC2, PLPP3, MCIDAS, CNNM2, TFAP2C, TIMM10, TIMM10B, KIF3A, ZNRF2, ORC1,
MTCH2, TWSG1, CDK10, GPT2, H2BC11, CFAP410, TRIOBP, DICER1, CIDEB, SYNJ2, ID2, CSPG4, CLCN7, ST6GALNAC2, NPHP4, MBNL2, LYZ, TCP11, SNTB2, PPIL1, ZACN, GAS2L3, PRSS1, COA3, LTN1,
ENPP3, FOXN2, CPTP, SLC1A5, LAMTOR2, ASPHD1, TRAJ49, ISY1, FHAD1, PBOV1, MMADHC, ZNF420, EFR3A, ATF4, ABHD12, TCF19, GYPA, SMPD4, ZNF680, ZFC3H1, INTS10, USP19, TTLL13, FAM193B, TPH1,
SF3B4, PRDM15, ATF5, OSBPL7, PRRT1, HDHD5, COL6A1, HMGN3, SLC1A3, CYP3A4, EXOSC1, DNAAF4, RUFY2, KLF16, PREP, SLFN12, UNC45A, ZNF311, TMEM140, PPP1R10, RESF1, TAP2, POLH, SEMA6A, FBXO9,
TRBV11-3, PTGES3L, CCN5, PDP1, FOSL1, SSBP1, ELP1, ZNF714, LYRM4, PCDHB8, RNF214, TMEM223, SDCBP, COL6A5, BRAT1, CPSF2, SARS1, SLC16A3, MPHOSPH9, ZUP1, MSH2, CFLAR, TNFSF10, TM9SF1, ZNF287,
DCAF4, BDP1, KICS2, PCDH8, NDUFC1, TASOR, GPR156, ASB5, OCC1, CCDC194, TMEM266, POR, SMG9, TBK1, TBC1D24, DDX10, DVL1, VWA3B, NFKBIE, TGFB2, S100PBP, SMAGP, NAA40, PDE9A, ARHGAP28,
DCBLD2, TXNRD1, HECA, VAMP8, TRIM22, ZNF283, KPNA2, VBP1, SPAG6, KRT16, NPLOC4, HEG1, PLOD2, RASGRP2, EDF1, KIFBP, RPS3A, MREG, PTPRN, LY6E, QARS1, CDHR1, PFKFB1, PTCD3, IGHV7-81,
SRF, MAPK6, OTUB1, SYNM, TGFB3, ATRX, AGBL2, STARD13, DYNLL2, MTX2, WSB1, ZNF746, KIAA1586, RNF182, DIAPH1, MRPS22, HOXB5, GINS4, MTFMT, SLC22A15, SCGN, STOX1, RIMKLB, PPP1R12A, NAALADL1,
PLAC1, PCSK6, PANK3, RPF1, ITGAL, JMJD8, KDM1A, PLSCR5, ZNF205, ACTR3C, FSTL5, MCEE, MSH5, CSNK1G2, ZNF222, BLTP2, MAP4K2, ST20, ELOVL6, ABL1, TMLHE, BIN3, RECQL5, ALG10B, DCAF6,
LRRD1, NMBR, LRRC58, TERF2IP, ACADS, SCAMP1, NRDC, ACD, IL1RN, TCEAL4, TCEA1, GAL3ST4, STRN3, DHX33, YAP1, ANO7, VPS16, ATP1B1, HMG20A, UEVLD, FIGNL1, PDE4A, GLCCI1, ZBED8L, CHCHD3,
DLL4, RIOX1, MAPKAP1, RPSA, ILK, MAML3, EIF5, CCNB1, PACC1, CETN3, SUGP2, CEBPZ, ZNF787, ATP6AP2, ZNF737, PHF8, IRF2BPL, HSD17B4, SPN, VSIG10L, TRIM25, MGAT5B, NOD1, BMAL1, RHOBTB1,
RRN3, UBTF, PIP4K2B, DTL, ZNF426, MARVELD1, GATD1, EOLA2, CPVL, MT1X, HOXA4, FAM111A, PRRC2A, STRIP2, COL9A2, GJC3, CD48, CNOT2, TMEM214, VWC2L, SURF6, SEMA3E, ATP5PB, SGO2, RPL24,
MED4, ARPC2, DDX18, IL2RG, ZNF513, SLC25A38, UGCG, NCAPG2, LAMB3, RPL27A, MMACHC, TCF7L1, EIF2B4, DYNLT2B, UBE2V1, NICN1, ADSS2, ZNF74, SPATA20, DCAF10, KIFAP3, CFH, FBH1, SETD9, PRPF4,
IFT88, ZBTB10, XYLB, SERINC3, SIRT3, TOMM5, TCP11L1, PHAF1, MRPL40, KIF1B, TAB2, DBNL, TMEM130, VMA22, PPP3CB, DPCD, THAP6, PIMREG, CFAP90, PPP2R1B, SFTPB, DYNLT4, PDK3, DPH2, ITPRID2,
SNX18, IL9R, TRIB2, CASP3, TAF5L, DRC2, WDR64, TRMT5, DMBX1, EP300, ZFYVE16, BLTP1, KATNAL1, ALOX5AP, PBK, SAC3D1, PRSS2, MYPN, DERL2, LPXN, NIPAL3, RNF115, CENPA, SPMIP8, CCNT2,
RPS27, OAZ2, SYDE1, ASPH, PAAF1, TRAK2, ZNF580, ISCA2, COG3, ROBO4, LYL1, ZBED2, INPP5E, FAM199X, AIDA, FOXK1, ARFGAP3, SUV39H2, C6orf120, DBNDD2, NAA35, ZNF432, SETD5, GOPC, CNOT6,
HEMGN, KCNMB2, UBA3, H2BC9, LAMA4, TRIM16L, HDAC1, SMG7, PLCD1, KTI12, ICE1, NKX2-1, RABL6, COX16, ANO10, PBRM1, PRKN, ATP5PD, PHYH, IFRD1, PTPN18, MAP3K13, IL24, TSLIG1, TMEM238,
GPM6A, IRF9, DSCAM, ARL5B, ANKUB1, NEMP1, APRT, CAV2, TIMM21, RASSF1, CCDC186, MTHFR, STAC, SLC35C1, CCDC136, ZBTB32, LDAH, ATP6V1E2, IGHD6-13, UBA52, BCL2L12, SP140, MTM1, PRDX1, MALT1,
AP1S3, SLC43A3, TNS2, RAB37, FANCM, OXSM, PARP6, RAB8B, TACR1, ZNF768, ERGIC3, ZNF584, DHX36, MAT2B, ARFGEF2, DALRD3, EFHC2, ATAD2, RAB21, GPR137B, CD27, MRPL46, MAP3K11, RRBP1, PLAU,
IGKC, SRRT, SASH1, KAT2A, RFTN1, RPS25, PXYLP1, TNFRSF14, PAN3, DNM1L, LBHD1, MFSD8, SRCAP, ACSF3, PSTPIP2, TAF1B, DDX25, COX7C, SSH3, ADRA2A, KLF4, LATS1, SPOUT1, PLEKHM3, C1GALT1C1,
ZNF319, HNRNPAB, NEK4, PRRT3, POU6F2, TMOD2, SUMO3, PKP2, ZC3H14, AFAP1L1, SUFU, BSCL2, TADA3, SNAPC1, FZD4, VEGFC, FAM241B, TRANK1, PRC1, BTK, DDIT4, WFDC1, CCDC117, S100A4, SLC2A6,
SVOP, BABAM1, PCOLCE2, PAAT, EDN1, CCN2, TRIM5, SLC39A6, SMS, ARHGAP4, MANEAL, MLF1, TMCO6, MED26, MGAM2, TMEM212, EN2, RAD51B, RUSC2, ZNF280D, REXO5, FBXO48, KCNJ15, SGPP2, PPIC,
TPGS2, CABP1, MYO10, GHDC, SSX2IP, TM4SF19, ATOSA, PPP4R2, TBX18, TMEM231, YDJC, DNAJC11, COX6B1, STARD9, ZSCAN16, AMPD2, LY6G5C, TMBIM1, ZNF628, LMNTD1, BUD31, PGGT1B, TMEM126B, PLXNB3, BUB3,
SYMPK, GPR180, DDI2, RGS22, NIPSNAP3B, SHISA3, ETV3, SPAG9, ZNF496, CCDC7, TNKS, NAF1, TRAJ12, ANP32A, MTRNR2L1, GNL1, NFKBIA, ITGB4, RBP2, PDGFRA, NDUFAB1, CYFIP1, RPS6KA4, EDNRB, PPP1R9B,
RUMY1, DHTKD1, BMPR1A, RPL21, PSMB2, PIP5KL1, DAD1, ZNF763, MYSM1, HERPUD1, KBTBD6, TUBB, HM13, PKD1L1, SETD2, DDX41, DYNLL1, SLC38A2, TIAM2, MYADM, ATP2A1, EML1, TBC1D2B, POLR1G, UBE2Q2,
CTNNAL1, MRPS12, FZD9, GALNT17, COL9A1, CCDC121, NBPF26, CISD3, UGT8, BTG1, JADE2, NOLC1, PIK3C3, CSF3R, HMGXB3, FRRS1, ACSL6, TERF2, GPN2, MPDZ, ZBTB3, RAB32, PIGU, FDX2, ADK,
TMPRSS11E, FAM228B, EIF2B5, BUB1B, LIN54, POLR2L, CDIN1, BPNT1, ETV4, PIGP, UBAP2, PEAK1, GUSB, NOL10, DARS2, ZDHHC4, TMEM164, GPR155, TMEM123, EMC8, FBXL13, DENND1B, SLC11A2, INTS1, DYNC1I1,
UBQLN4, HYI, CNIH1, ARHGEF3, CHURC1, MOK, GCK, IL17D, IGKV6D-41, PCDHB16, THEM6, KRTAP3-2, ENDOG, TRBV30, PRR18, SGPL1, ATG16L1, ZSWIM7, PSMB8, KIF2C, BTF3, ECHDC3, RRP8, GTF2F1, NSUN5,
DCXR, TMCC1, HNRNPK, ZGRF1, DNAH17, VPS33A, CHEK1, RRP1, SLC30A9, PDCD6IP, KDM5C, PIGM, TRDJ1, APBB3, FUT8, REEP5, SLC46A1, KRT86, WDTC1, MFAP2, GAN, PGM2, SYCP1, STAM2, NR4A1,
EIF3M, KMT2C, DNAJB5, SAR1A, AP2A1, MSTO1, SLC35E2A, CEP170, AUH, MAF1, MARCHF8, ZNF740, SPA17, FYTTD1, RGMB, TRIR, TRBV14, CLPP, JMJD1C, PUM3, C4orf51, PPP2R3B, HRH1, OAZ3, PSMA1,
MZT2A, LRRC49, RNF43, OR4K5, NEDD1, PLSCR4, AP1G1, GPR88, REPIN1, NINJ1, LHPP, STX4, SCIN, PCDHA8, C8orf44, HYPK, DNAJA4, KPNA1, TAF6, GALNT10, CAPS, SRRM5, MYL12B, ABHD17A, HEPH,
FBXO7, CHRNE, STON2, CEP70, CD8A, RPS15, CHMP1B, DOCK5, UHMK1, MAP3K8, CAPN8, HIF1AN, ATRNL1, MYBPC1, HLA-C, BET1L, GSTO1, CHTF8, PITRM1, NID1, TLCD1, ATP6V1G1, SCYGR1, ATF6B, LDLRAP1,
ZNF79, CADPS, ASIC1, SMNDC1, WBP1L, HORMAD2, PSPC1, CSNK1G1, NCOR2, ZCCHC18, IFI35, CARD14, FBXO41, BRI3, HAO2, RPS15A, SLC38A12, USP2, CITED2, PAPPA, SCGB2B2, MEN1, FSIP2, EXOC2, PDSS2,
NTAN1, TDG, HIBCH, ZFYVE26, DXO, TMEM14C, KCTD5, DEAF1, PAK6, ERVV-2, SLC27A2, POU4F1, PRKCQ, ENC1, CRYZL1, NBL1, ADGRE2, UHRF1, ZNF189, KCNK9, ACIN1, SEPTIN12, MCM10, GLYCTK, BRD2,
EFCAB10, ATP11C, USP35, PNPLA7, RALGAPB, HNRNPC, MRPL58, THAP12, JOSD2, UBE4B, PABPC4, ARMCX3, DUSP1, HJV, WDR82, SIPA1L2, KRABD5, KCTD13, EMX2, UBE2J1, ZFP91-CNTF, RDH5, ZC3H11D, ZBTB20, ZNF277,
SAXO1, BZW1, TMCC3, CDK5RAP3, OLFML2A, MANBAL, ZNF638, TRAPPC2B, RAPGEF6, H2AZ2, KDM2B, RWDD2A, SKIL, NUMB, AFF3, CATSPER1, RBMX, RTEL1-TNFRSF6B, BANK1, EEF1AKMT4-ECE2, CCDC47, PCP4, RNASEH2A, UGT2B7, OOSP2,
ZNF324B, DCTN5, NPNT, DCAF15, CARMIL1, TOR1AIP2, ACSS2, INPP5A, XRCC2, ALDH3B2, PTPN3, IGHJ5, MFSD12, C2orf15, ATP5MC1, SLC75A1, SLFN5, ZNF331, TMEM170A, ZNF789, MRPL52, MTHFD2L, CNOT8, TMEM267, CCDC88C,
SLC35A3, ATF7, CNDP2, ACTR8, PTGFR, UBE2H, C12orf42, ADARB2, USPL1, TTPA, KRTAP21-3, PKD2L2, ADCK5, KATNIP, VAT1, INO80, TNPO3, TNS1, MAST2, ANKH, RBBP4, HS2ST1, ARID1A, PWWP3A, PPWD1,
TES, ATAD2B, ITGA11, BTF3L4, CENPB, ERH, RGS14, FAM177A1, FYCO1, PLK1, ZNF518A, E4F1, TRGV1, CFAP45, POLR2K, SLC8A2, ZFP91, MMRN1, CRISP3, EFHD2, SUGP1, PVR, HNRNPR, LDB3, ZNF629,
S1PR1, ATE1, NCF4, FREY1, TSPYL4, SV2B, SEMG2, ELOF1, IVD, SLC25A32, GPX4, CHRM1, DNAAF3, C1orf232, KCNAB2, ARHGEF10, CROCC2, PORCN, GP6, CAGE1, CDKL5, ZCCHC7, ZNF644, KIT, SRSF10,
DBT, DTWD1, SMG6, PHF19, UBE2T, GNG12, PCDHGB6, SLC25A25, MAPRE2, RYR1, DHX35, EDC4, SNRPB, VPS52, KCMF1, ACTL6B, RPP25L, MAPK11, NDUFS3, DOT1L, BCHE, COX19, CSGALNACT1, PMFBP1, SRSF8,
MAPKBP1, TOB1, TESK2, ACOT8, RNF34, CLASP1, AHI1, BRIP1, IFT70B, USP20, RUFY1, TXNIP, USP49, MTHFD1L, CXorf58, ERCC6L2, BAIAP2L1, TRMT10C, OMA1, ZNF396, MTHFD2, CNN3, USP4, NF2, COA1,
ZNF773, DNA2, SERPINB8, EGLN2, HSPB2, GADL1, NDUFC2, CEP126, HDAC8, EBAG9, FAM117B, APBB2, SAXO6, CAPZA1, BAD, ALKBH4, EXOG, LYRM7, GEMIN8, SPRY1, RBKS, MPP7, MTO1, SPZ1, EIF4A1,
TMEM63A, ABHD10, ZNF410, KLHL25, MAN2A1, CNTF, RPRD2, TMEM192, RBAK, CNIH3, SETD3, YWHAZ, FKSG62, DRC8, HMSD, BIRC3, RPS6, MT-ND3, SMARCC1, FSTL1, EFCAB6, MUC5B, TEFM, PARN, ZNF177,
GIMAP8, DDHD2, PATL1, PGP, COQ5, COPS9, PLEKHA1, RNF222, PIH1D1, MCMBP, HELZ, CA1, NFU1, PANK1, ASB13, LRRC23, UBASH3B, STOX2, KCNH1, CD59, ENAH, LSM2, DNAJC25-GNG10, NUP54, SOX5,
TTC7A, TIMCC, ABTB3, ECM1, GRIK4, KLF2, DOK7, WDR7, SGCD, VPS45, CARHSP1, PLCB1, KIF13B, RNF185, DENND4B, SULT2B1, DLG4, PLD3, FHDC1, DNAJB8, VDAC2, SCRIB, MGAT1, PLEKHB2, CALCB,
DCLRE1B, CDK5RAP2, MUCL1, TENT4B, PYM1, ADISSP, ZBTB18, NELFCD, PTK2, ZNF639, TMEM243, MYO9A, PSMC1, GGNBP2, R3HCC1, VWA5B2, GPR18, KDM7A, MAGI3, ZNF865, EPHB4, METTL2B, STX18, AR, NUP205,
MGST3, MCCC2, MUC1, UBE2D3, AUNIP, MAMLD1, METTL26, PRR11, NAE1, PSAT1, SORBS3, GPBP1, LMO4, HOXA10, REG4, RBM5, RANBP6, SMARCA4, API5, CAMLG, RPS27A, ZKSCAN1, MDFIC, ALPI, MARF1,
OGDHL, HAUS5, RASSF4, EIF3K, WDPCP, NTHL1, PKN1, CEP20, PRKCA, TET3, WNT1, TMPRSS6, RSPH4A, ACO1, ALDH5A1, DKK1, ATG101, SLC27A3, PSMD6, ZNF143, NIBAN2, SERPINI1, NUP43, IMPDH1, ARIH1,
COL4A3, CDK8, NEIL2, ZNF738, CCDC92, MYL12A, SUCLA2, CFL2, GREB1, GANC, NSUN2, ZNF724, ARPC5L, MRPL18, IFT25, PITPNM3, LTBR, RGS9, MADCAM1, RBM34, COPG2, DRD1, VIP, TSEN54, SLC7A8,
SPOCK1, THAP11, MAP3K7CL, NPTN, OSMR, IFIT1, WWP1, ZNF75D, PHTF2, CASP8, PCDHGA3, CAPN10, SPOP, SLC44A2, RIC8B, MPHOSPH8, GFI1, POU2F1, COPS8, AAAS, MAP7, CACNG8, MRPS18A, PGK1, TPI1,
C9orf40, DUS3L, TMEM230, SYTL1, RAC1, MLX, IMMP1L, ZNF107, AGL, CDC123, FIGLA, FAM81B, SAMD10, ALG5, PDIA6, TBL1XR1, FASTKD2, ASB6, SPATA4, NME2, LY6D, LCN8, PECAM1, STPG1, EDN2,
EFNB1, PCDHB6, FAM110B, RRS1, LUC7L, HASPIN, GPR107, FBXO45, XRRA1, CNPY3, FBXO42, TUBB2B, MARCHF6, FAM76B, ERICH1, PRR7, ARHGDIA, RGS5, NRF1, MAN1B1, CDC40, TPM3, GAS2, GADD45A, PELP1,
TMEM248, AMZ2, AGAP3, PHLDB1, SLC25A17, LZTR1, ZBED4, INHA, CD248, HENMT1, TPRKB, CCDC25, HLX, TTC5, ALG8, APOL3, ZNF511, ZNF226, CHD3, ARFGEF1, LZIC, ATP5IF1, TM4SF1, TNIK, MGRN1,
CELSR3, APH1A, HEXD, INTS12, SH3BGRL3, ATP5MJ, ZEB1, ASDURF, RNF20, BUB1, GPR19, TFRC, FAM43A, UTRN, CRYZ, NKIRAS2, DNAAF10, INSR, HLA-DMA, PMCH, FAT1, NFE2L1, ROMO1, ATP6V1G2, HSD17B2,
RHBDL3, UBE2R2, SIL1, RPL6, NDUFB11, GZF1, TAX1BP1, SOCS5, FBXO21, NAPG, PPARD, R3HCC1L, LMAN1L, FPR1, C17orf67, GPC6, AQP10, DOK1, BDH2, RTEL1, CDC25B, SDHAF4, PCF11, GINM1, SERPINF1,
DLX5, ZNF425, XPC, SMARCD2, TRMT2B, ASCC3, RNF216, OCM, ADAM28, NIPA2, HERC3, GATA6, RPAP1, AXIN2, MIGA2, KMT2A, DPH5, KLHDC4, CCL27, DPM3, XPO5, OSGIN1, SH2D5, FAHD1, RIPOR3,
GMEB2, FOSL2, LPGAT1, LSG1, AMACR, UNC80, CFAP36, UBXN1, RABIF, SLC41A3, RPN2, TPPP3, SCAI, TMEM263, DNAJC27, STAT4, TMED1, CAPN1, SLC25A3, BLACE, TMEM186, C1QBP, FTSJ3, CCDC184, ITGA6,
RPL36A, PALMD, ACTR3B, SPAG8, FKBP1B, TAX1BP3, ADPRHL1, CDC42BPG, GMDS, PSMB1, PTPRC, CAB39L, MAG, WBP1, EXD3, MYO1B, ZNF397, JDP2, GLI3, ITPRIP, SMUG1, KDM6A, IFT56, PIAS1, H1-10,
ATM, AARS2, CCT2, ASAH1, EAF1, RPL37, GYPE, DECR1, RUBCN, PPARG, CFTR, HINFP, PACS1, PRAF2, ZNF672, DDX56, TXLNG, TBC1D15, RNFT1, DCAF13, SMYD2, EPHB3, RAD9B, JUN, OTUD6B,
FN3KRP, TNFAIP1, HPS1, STK4, BCKDK, AKTIP, FIP1L1, YARS1, SNX19, CBLL1, APPL2, PTK2B, SERINC4, CUL4B, EPG5, PIN1, EI24, ZBTB45, IL6ST, GABARAPL2, TMOD1, TLE2, C11orf65, SPDYE3, TTC39A,
MYLK, FNBP1, YWHAE, NUP188, AANAT, NAPA, ZNF808, CHTF18, CERT1, ADGRD1, ZNF527, SP110, ZSCAN12, CPSF3, SNAPIN, CCNA2, CBR3, PHKG1, SINHCAF, SULF2, CFAP20, ADD3, PLK3, NPPB, ZSWIM6,
ARRDC2, DYNC1LI1, ATP5PO, ZNF354A, HNRNPA3, LMNA, ATP7B, INO80B, LAMA3, TM9SF4, VTI1A, LUC7L3, NECAB3, GPR82, DUS2, ELMOD3, UNG, SERINC5, TNFSF4, DPYSL5, SIN3A, DARS1, MGST1, CDK5RAP1, HOOK3,
LSP1, PLEKHA6, CILP, DNAJB13, SPATA7, A1BG, TNIP2, EP400, CCR1, MUTYH, TRAJ32, ACLY, PERM1, TP53INP1, DDOST, POLL, AURKC, CALHM3, BTAF1, PARPBP, YLPM1, AZIN2, TCERG1, SPTBN4, CYTH3,
SMYD5, TMEM258, PDCL3, PHF7, ADD2, BRF2, DLL3, SORBS2, SALL4, RP1, CTSC, TBX2, PPP1CA, RCSD1, NLN, XPO4, CHD6, CSRNP1, ZNF829, ZNF25, GNB5, D2HGDH, SVIP, TEAD3, CDKN2D,
AEN, ZNF239, ERRFI1, PYROXD1, MRPL10, RASD1, SOS1, SNRPA1, HMGN2, TMEM102, SURF4, VXN, AIP, COL14A1, KIF22, SLC17A9, DMPK, CCPG1, PLAAT5, PSAP, BCKDHB, DDIT3, WNT2B, MRPS26, ANAPC15,
DGKH, EGLN3, FRMPD2, METTL1, TBC1D30, ZNF460, FZD1, HSPA5, SCAMP2, TP53INP2, CFAP144, TOM1, TMEM17, NSG2, CDHR3, STK35, IGSF21, RANBP3, PPIF, PPA1, ADGRB3, PEDS1, PDF, CXXC5, TFB2M,
FBXL9P, SACS, PPP1R7, MAB21L3, ZBTB38, ATP13A1, TTLL6, RPS26, MAP2K5, DIP2B, CLEC16A, ZNF556, DHX30, TXNDC11, MYO5A, SYNRG, FMNL2, HIRA, MRPS23, RAB3D, USP30, SERPINE2, CMC2, MYBL1, THUMPD1,
BRME1, NIPAL2, MYPOP, PRDM4, IFTAP, H6PD, RGP1, RSBN1L, TMEM184A, CCT6B, CHML, KIF27, ARMCX4, HSD17B10, TAF9, CFAP263, TRAF3IP3, P4HA1, SLAIN1, HTATIP2, ZNF707, U2AF2, TMEM143, CHPT1, SLC9A1,
ISLR2, CNOT7, CELF6, ERICH6, PRKD3, MILR1, TRAPPC3, POLR3B, IGFBP4, CDK2AP1, RASIP1, ARF4, RPRD1B, PRDM16, SMC1B, TFCP2, MZT1, CELSR2, SIAH1, PRDM9, PPHLN1, CPQ, ALDH18A1, MTMR3, ING1,
GPAM, EPHA2, SKAP2, INPP1, CHMP4C, CDK16, CEP63, ACYP2, FAM218A, NANOS3, TTI1, CCDC86, TGFB1I1, PFKP, HMBS, MED12, LRP11, FMC1, SH2B3, IL17C, MASTL, RNF24, RPL5, WWC1, DHPS,
CEP57, CES5A, EPB41L5, USB1, ANKRD36, AMIGO1, SNX21, POMZP3, KANSL3, PIWIL4, ZNF398, ELOVL3, DIO2, CSNK1D, SDCCAG8, RIOK3, MCCC1, CHMP6, TRIM38, UBL3, CENPV, ERC2, GLMP, PUM1, HNRNPA2B1,
HMGCS1, SMURF2, HNRNPLL, POGLUT3, CNOT1, ATP6V0E1, RNF121, SMCR8, GDI1, SCARB1, TRIB1, ITGB2, LAMB2, MYEF2, SNAPC4, TRGV4, TAPT1, TCFL5, POLD1, ZNF19, HERC5, CCDC39, SAP18, COMMD6, SNX29,
CRACD, UTP18, DEK, GABRE, COX7B, SEC61A2, SLC25A22, H1-4, SURF1, ZNF274, GCNT1, ITGAV, TMEM170B, ISCA1, ELAVL3, ZNF608, SFN, ZNF292, HIGD1A, SERPINH1, TMEM256, GPAA1, NRTN, PRPF3, TMEM259,
ERCC5, RAPGEFL1, GCSAM, RPGR, SIRAL2, APH1B, MTAP, CXXC4, KLRG1, SLC2A1, ZC3H15, JUNB, RBM25, TSR1, CRAMP1, PCDHB7, IKBKE, PTGER4, NPDC1, C1orf226, TOMM40L, ARMC10, IGHD5-12, CYB561A3, POLR3E,
FCHSD2, KIAA0513, ERCC6, ERAL1, NRBP2, EIF4A3, KRT8, PTPRB, FXR2, DNM2, ANKRD17, MFHAS1, SMAD3, DGAT2, IGLV1-51, LIX1L, NBN, SLC25A30, R3HDM1, ZFAND2B, HNRNPL, MED17, USP11, NPAS2, DCK,
RFX1, KIAA1217, IDUA, CATSPERT, TAB3, MYOM1, MOB1A, PDE4DIP, RWDD1, STARD3NL, AAMDC, VLDLR, PXMP4, GJA1, ING3, GOLPH3, GRK6, TUBA1C, CYP26A1, KCTD15, ING2, PHF6, RPL8, CYGB, CLCN2,
CCR4, LCN15, TRPM2, OGFRL1, TSNAX, IARS2, SNX14, LCLAT1, MRPL47, ZBED5, MBLAC2, UBE2C, BLOC1S6, BRSK2, CFAP65, FAM161B, SSR3, RIF1, ASPSCR1, PHACTR1, ZBTB42, SLC16A11, SETMAR, FUT3, RPLP0,
ZFP62, SSBP4, CEPT1, GLDC, NDUFB6, HSD17B14, MED29, PPM1G, RAB39B, CD274, TRIM62, TIFA, HACE1, CRKL, TP53I3, DTD2, GINS3, YWHAG, CYLD, SPOCD1, MXD4, C3orf38, DNASE2B, ORAI1, PAGE2,
ZNF525, DNAI1, CRCP, CNIH4, UBR3, COASY, RWDD2B, PRR16, CRADD, FAT3, EPGN, MINDY4, TRAJ48, RABGGTB, FH, GRWD1, TNIP1, SPART, EPB41L3, SP4, USP45, MTFR1L, SLC13A1, CDKN2A, AGO4,
GNL3L, ZNF155, IGHV3-21, DNMBP, CCT5, ID3, ATL3, HSBP1, KSR1, TUBA8, RBM15B, KRIT1, CPEB2, SIRT1, PDXP, CEP128, E2F6, SMCO4, TTC3, POFUT4, ARL3, SLC34A2, RASSF6, ZZEF1, KRTAP2-1,
AK9, SLCO3A1, MTCL1, PIGBOS1, UPK3B, SYCN, PXDC1, CSNK2A1, ZNF487, ZNF878, CD2AP, ITPRID1, KCNK12, ZNF596, LRRFIP2, CTNNBIP1, ALKBH2, BIN2, GRAP2, BRWD3, RFX4, TOR1AIP1, UBIAD1, PHKG2, PIAS3,
GSTP1, KIRREL2, DYNC2LI1, STARD6, P3H3, HELZ2, LNX1, RDX, MXI1, DGCR8, AGFG1, ZKSCAN7, ZNF404, DAG1, HSPH1, DDX19A, APOL1, UTP23, SHANK2, ENTREP1, CYP2R1, GNG2, FANCB, ZFAND3, MFSD2A,
PER1, RBM43, PANK4, RNF6, ACOT2, CTSF, CRIPAK, RHOQ, FASTKD4, ANXA3, MAPK12, WHAMM, PARP10, APLP2, SH3KBP1, IRF8, LANCL1, ST3GAL2, TMX3, ZNF284, PSMD10, NBEAL1, PTS, TRIM41, EBF1,
ERFE, BAG2, PET100, TRBV20-1, SEMA3A, MYOM3, NFXL1, GABARAP, BNIP2, EPHA3, GNG7, SHLD1, ELANE, GNL3, EIF3J, CFAP298, CIRSR, CNEP1R1, FASTK, POP5, PSMC3IP, CRELD1, BCL2A1, EHD2, SLC39A8,
MON1A, ZFHX2, RPL12, FBXO2, SLC12A6, UBE2O, CIB4, C18orf54, PTPRG, FKBP14, NDUFC2-KCTD14, ERAP2, LENG8, EFCAB11, DRAM1, HELLS, SSB, RPL23A, EEF1AKMT3, CSRNP2, SRM, NCOA3, METAP1D, MEX3A, DAAM1,
ATG5, ZBTB12, GMNC, ARL4D, ARL8B, PRMT6, ZNF551, COL12A1, CSNK2B, SLN, TRAIP, ZEB2, NCAPG, IL18RAP, ZNF431, PCLO, PIM3, NFATC2, NKAPD1, PICALM, ANKMY2, EPDR1, ANKAR, CLDN6, IFT20,
TMEM63C, KRABD4, MORC2, ARHGEF4, NABP2, HAUS2, IFI16, SOX15, INTS2, TEAD1, PAM, FKTN, ATG4D, C1orf50, DIAPH3, CDK2AP2, NAA50, GIT1, PPID, MYO9B, ARMH2, MRPL50, IGF2BP1, RPL7L1, GLUD1,
DBN1, ROR1, C8orf76, LEMD1, LBH, AP2A2, APOH, TFR2, SCRN3, MICB, MDGA1, PDIA5, POP4, TIPIN, NDUFB9, GPATCH2L, PTOV1, UBE2G2, TRGV2, VAPA, LRGUK, TNFAIP8, TRAJ31, UNC119, RPL37A,
HDGFL3, CORO6, SGSM2, PDE10A, TRAV5, SLC6A6, ZNF566, CHD4, TPCN2, CEBPG, NLRP4, PRRC2C, PANX2, CCNC, MCFD2, MTG1, ARID3B, FUNDC1, TUBGCP5, RXRB, SHTN1, CCDC85C, C1QTNF9, GDI2, CXCR3,
JUP, POFUT3, CC2D1B, ASTE1, RTN4, TRAPPC8, TAF2, INTS9, B3GALT6, BOD1, ASGR1, KCNJ4, GNG5, H1-2, WDHD1, HAPLN3, DNAJC25, ZNF610, ZNF696, TRAP1, SLC25A51, HIPK1, TM7SF2, CFAP95, CCDC93,
FOXJ3, TP53TG5, PAX3, STX1A, VGLL3, PPARGC1B, FAM161A, CBFA2T3, SPP1, TARS2, TBX4, SQSTM1, PLVAP, CDK6, TOMM40, NAT16, HAUS4, SLC39A2, PPEF1, NFAT5, MYH9, IDS, APBA1, SPIN4, APOBR,
GDF9, ABCB10, LRATD2, SMC6, SH3YL1, SEC23A, SCAF11, FAM114A2, CEP44, CCDC97, ZNF684, C1orf174, PCSK4, KRT4, LSM4, HPDL, F8, C9orf78, VPS37C, RTKN, ATXN7, BNIP1, TSPAN10, SHROOM3, RBM11,
METTL25B, KDM5B, IRAG2, CCDC38, APOE, PVRIG, NOP53, POC1B-GALNT4, STIMATE, MCOLN3, RSPRY1, ZNF570, MCPH1, S100A10, ZNF335, SPATC1, INPP5B, SLC25A10, CDKN3, GET3, PLCG2, COX15, SYNPO2, SGF29, PAK4,
IFT52, TRDMT1, SARS2, PDGFC, MANBA, CBLC, RER1, ERVK3-1, NSFL1C, ERBIN, PPP4R1, CEP89, HSD11B1L, ARHGAP31, PDLIM2, SLC25A43, TERB2, BARD1, TMX1, POMP, ZSCAN18, HAUS8, ERI3, SETD7, CLEC2A,
PLEKHA7, ADGRL1, DDIAS, ZC3H8, PREX1, TJP2, BIK, POC5, RABEPK, SLCO4A1, PPP2CA, TARBP1, KBTBD8, SAP30L, ATF7IP2, ZFP36L2, SNX13, MAU2, AP3B1, NUP62, CXCL12, F2RL3, MEMO1, C14orf93, WDR38,
DUSP13B, GABPB2, ZNF391, EVL, TRIM68, ERBB4, AMMECR1L, SLC1A4, IARS1, PEX39, WDSUB1, ESRRG, RABGAP1L, HNMT, RTN2, TOLLIP, KIF18B, ASMTL, CYBRD1, FANCD2OS, MED19, EIF2AK3, TMEM217, GNPDA1, PPIB,
PICK1, IMPACT, ZCCHC2, POGLUT2, SLAMF7, FGF14, PDCD7, SNAI1, CD99L2, RNF169, FAM86C1P, LIMCH1, ZNF134, SF3A2, CFL1, ATP5F1C, TRMT61A, APOC1, ZNF700, ZBTB9, MBOAT4, CFAP61, RPL31, PROSER3, PSEN2,
BCL2, NTMT1, PKP3, UBE2B, MYL5, IK, NCOA6, PNKD, SENP1, TIAL1, PSMG4, CASS4, FRMD8, HAPSTR1, PELI1, NBPF12, DDX49, KCTD1, KNTC1, MRM3, CD209, PNPLA8, ZDHHC16, FLNA, GOLM1,
RNF19B, CCDC90B, PFKM, LIMD2, MYBBP1A, CA11, PLEKHO2, SEC14L1, TRGV9, FBXL16, RC3H1, ZNF497, PACRG, TMTC2, CENPT, TRAPPC14, TMT1B, TANGO6, CNTD1, RBBP9, AK5, GNPTG, AMPD3, TM4SF4, SREK1,
SLC25A14, SLC44A1, FIZ1, SLC20A2, TAF11, SPTLC1, MRPL36, PLXNC1, KIAA0319L, ZNF416, EPS15L1, SPAG17, AIMP1, PIDD1, AFG1L, LETMD1, ETFDH, RNF166, CPLANE1, MT2A, PHLPP1, SLC27A6, NYAP1, ZFPM2, SCYL2,
RBM23, EVPL, BICRAL, MYL6, TCEAL8, ZNF33A, MIPOL1, MBD5, TMED10, HEMK2, SETD1A, NACC1, RAET1E, ZNF100, LSM14A, GPR15, ZNF827, OBP2B, SERTAD3, SLC13A4, DOCK3, SETD1B, BCL2L15, TMEM154, PSD4,
NDUFAF6, EHBP1L1, CRTAC1, SMARCB1, B3GNT5, EVI2A, EMC3, FERRY3, ATL2, CHAC1, SP6, LYRM2, DNAJC2, UQCRQ, SLC9C1, P2RY10, PTK7, RAB11FIP1, ADAM15, CREG1, WDR5, CAPG, ARL15, NOTCH1, CEP120,
MCC, PAIP2B, KLC4, GBP4, DPM1, CAMSAP1, IER5, SEC22A, SLC25A24, CTDSP2, TICAM1, ARHGEF28, TMEM51, RORA, ATP6V0D2, SECISBP2, TRPM4, RCN3, ODAM, UQCRC2, CDK1, TBCD, KDM4B, SLC4A1AP, HMBOX1,
TYRO3, CCDC9B, PPP2R2C, TMEM144, CBX8, UBE2E3, PLP1, ABCC11, TANC2, H2AC6, HS1BP3, SLC7A7, MRPL1, RNF2, CCNF, RASEF, SERPINA3, DLX6, PCDHA13, PCSK9, TCIM, HSPA1L, DNMT3B, SHB, GATAD2A,
SLC35G1, RNGTT, CHST2, TF, SMC4, MOSMO, MAZ, RIPK2, DFFA, CD300LG, ACOX1, DAAM2, GIMAP2, XXYLT1, CCDC134, TRIM47, HERC4, SHC1, ANKRD27, ELP6, RITA1, EIF1, PLB1, GSTM3, OTULINL,
APAF1, F13A1, SHPRH, HJURP, BICDL1, KIAA0586, CENPF, SUSD4, PI16, LIN9, SUPT5H, DEDD2, CDCA8, THAP2, COQ10A, DRC11L, SMCO1, C4orf54, CR1L, PCDHB4, SMAP2, MED14, PLRG1, GBE1, ABRAXAS1,
RAP2B, HSD17B6, RNF123, ZNF555, ZMYM4, RSPH6A, SLC48A1, VCPIP1, FEZ1, EPAS1, TTC13, ATAD3B, ITGB1BP1, MATCAP1, HECW1, PCMTD1, DNAJC22, THAP4, PKN2, OR7A5, CDH22, EMC2, HBG1, SAP30, SRRD,
RPL38, BCL2L1, NFE2L2, EIF5B, OCRL, TMT1A, IPO5, ZNF326, HOXC13, DST, HPS3, CD58, CEP164, SLC25A29, RILP, G6PC1, ALAD, SLC67A2, GPR158, PARP9, RNF13, OSBPL5, NQO1, ZNF320, TNRC6B,
IP6K2, SNED1, CORO1B, ST7L, RAB24, NABP1, ATP6V0D1, RAP2C, SLC6A20, PDE4B, CALB1, SMC3, RSPH14, SRXN1, MTHFD1, CRLF3, PRKAB2, TIPARP, A2M, TMC4, STC2, MLPH, KCNAB1, ETNK2, KLF3,
DNAJC3, GCA, TIGD1, COX18, HEBP1, AXDND1, KCTD2, RIIAD1, DET1, PLEK, INTS11, PLCXD3, B3GALNT1, STUB1, SRSF5, JPT1, TNFRSF10B, UBE2D1, HADHB, TYW5, RLF, FTO, TGDS, NAP1L4, GTPBP8,
SMAD4, TRMT6, MX1, RNFT2, HARS2, POC1B, SNX12, MPHOSPH6, TPD52L1, PABPN1, SDR39U1, NPHP1, OSBPL11, C5orf52, ADAT2, AP1B1, GLUL, COP1, SRP9, SCAF4, MACO1, ARB2A, SFMBT1, KLHL42, AKAP9,
KCNQ2, USP54, NCKIPSD, FAM227B, GTF2H1, ZNF473, SANBR, LEKR1, PALM2AKAP2, TUBG1, NAA30, VANGL2, E2F8, C19orf38, ABCC4, DAB1, GPBP1L1, LSMEM1, PDXDC1, EPB41, LRP3, MAP1LC3A, ZNF706, SMPD2, KIF3B,
CEP192, BFAR, ABCA2, TGFA, RBM19, ZNF234, EYS, ITPKA, CYP2S1, APELA, ADCY5, SRA1, TCEA2, GRK4, SLC39A10, ZNF181, INTS15, TLX1, MBTPS2, CLCN3, TMED5, TTC39C, INAFM1, SPMIP10, GALNT6,
RAB11FIP5, PXT1, THUMPD2, AAGAB, H2BC26, ZNF772, KLF10, XPO7, SLC29A1, ZCCHC17, P2RY12, TUBGCP6, MORN3, NRGN, C11orf21, SND1, PRMT2IP, CDKN1A, TMC1, NIBAN1, MMUT, TCAF1, CHST6, OSBPL1A, STK32A,
MAP2K1, DCTN4, YIPF3, WDR26, TMEM253, RIBC1, AFG2A, NOP9, CRACDL, PROX1, ALG9, DKFZp434P228, NECTIN2, ARMC7, RHBDF1, MITF, TSHZ2, GDPGP1, MTMR6, PIK3C2G, POPDC3, SS18L1, GIPC2, FAM174C, PYGB,
ZNF764, BPNT2, MXD1, SLC9A8, SMC1A, LMBR1L, ERO1A, NR1D1, GUCY1A2, LOXL3, GAB1, ZNF517, C1orf159, CYP4B1, FBXL4, GFRA2, ZMYM3, MYNN, ANP32E, RIOK1, BBC3, RHPN2, KRCC1, CMBL, CTIF,
PDPK1, FERMT3, TRMT11, FAXDC2, ATRN, SPRED2, SPDL1, TSTD2, FIRRM, ZNF300, PLEKHJ1, PLS3, EIF4G2, ZNF717, RING1, INO80D, SLC26A7, ADAMTS14, CTNNB1, VPS26A, KIN, TFAP2A, TSLIG3C, ZER1, HEATR6,
RND1, MMS19, EID2B, ATOH1, COQ7, HSPB9, PTER, BRD9, SFT2D3, VPS8, ETFRF1, PRCP, NUAK1, GPN1, MNX1, COG2, TRPM7, SNX22, IRAK1, ZNF721, RNASE11, TAF4, RPUSD3, LYST, THOC7
